Organism: Mus musculus
Source: Mouse Genome Informatics, Mammalian Phenotype annotations of single-gene genotypes

Genes whose perturbation gives this phenotype (2):
- Ceacam16 (CEA cell adhesion molecule 16): Ceacam16<tm1Wzm>/Ceacam16<tm1Wzm> PMID:22544735
- Pknox2 (Pbx/knotted 1 homeobox 2): Pknox2<em1Lff>/Pknox2<em1Lff> PMID:37247388

Phenotype: decreased distortion product otoacoustic emission threshold
decrease in the sound pressure required to evoke distortion product emission signal reliably above the noise noise level
Identifier: MP:0014407
Synonyms: reduced DPOAE threshold
Parent terms: is a abnormal distortion product otoacoustic emission threshold
